lead ion transport (GO:0015692)
Homo sapiens, miEAA, GO Annotations indirect mature

microRNAs (100):
hsa-miR-6884-5p hsa-miR-4421 hsa-miR-3913-5p hsa-miR-374b-5p hsa-let-7f-5p hsa-miR-6779-5p hsa-miR-196a-3p hsa-let-7g-5p hsa-miR-3689a-3p hsa-miR-6771-3p hsa-miR-6799-5p hsa-miR-24-3p hsa-miR-200c-5p hsa-miR-3614-5p hsa-miR-16-5p hsa-miR-4451 hsa-miR-218-5p hsa-miR-548c-3p hsa-miR-7106-5p hsa-miR-4478 hsa-miR-6808-5p hsa-miR-6893-5p hsa-miR-6777-5p hsa-miR-484 hsa-miR-1273h-5p
hsa-miR-7703 hsa-miR-30c-1-3p hsa-miR-4649-3p hsa-miR-3667-5p hsa-miR-940 hsa-miR-766-3p hsa-miR-122-5p hsa-miR-6785-5p hsa-miR-6831-5p hsa-miR-149-3p hsa-miR-665 hsa-miR-550a-3p hsa-miR-4728-5p hsa-miR-508-5p hsa-miR-887-5p hsa-miR-4793-3p hsa-miR-1285-3p hsa-miR-6780a-5p hsa-miR-3689b-3p hsa-miR-3929 hsa-miR-548s hsa-miR-4696 hsa-miR-6889-5p hsa-miR-383-5p hsa-miR-661
hsa-miR-612 hsa-miR-4725-5p hsa-miR-4655-5p hsa-let-7i-5p hsa-let-7c-5p hsa-miR-101-3p hsa-miR-6512-3p hsa-miR-3187-5p hsa-miR-655-5p hsa-miR-10a-5p hsa-miR-6513-5p hsa-miR-582-5p hsa-miR-6825-5p hsa-miR-30c-2-3p hsa-miR-939-3p hsa-miR-4500 hsa-miR-7160-5p hsa-miR-451b hsa-miR-3689c hsa-miR-10b-5p hsa-miR-339-5p hsa-miR-1537-3p hsa-miR-4458 hsa-miR-6720-5p hsa-let-7e-5p
hsa-miR-155-5p hsa-miR-6860 hsa-miR-6849-3p hsa-miR-3926 hsa-miR-6883-5p hsa-miR-6500-3p hsa-miR-1827 hsa-miR-30b-3p hsa-let-7b-5p hsa-miR-5699-3p hsa-miR-450a-1-3p hsa-miR-5694 hsa-let-7a-5p hsa-miR-3122 hsa-miR-6788-5p hsa-let-7d-5p hsa-miR-423-3p hsa-miR-6501-3p hsa-miR-98-5p hsa-miR-3927-3p hsa-miR-3190-5p hsa-miR-203b-3p hsa-miR-5189-5p hsa-miR-485-5p hsa-miR-4736
